Organism: Homo sapiens
Source: Enrichr library Elsevier Pathway Collection
Set type: genes taking part in a curated pathway
Resource: http://www.transgene.ru/disease-pathways/

Genes (93):
FN1 SEMA4D IGF1 ATF4 MTHFR HMOX1 TXN LTA F13A1 CCL28 F5 APOH VCAM1 INS MIR499A TP53 ERBB2 NCR2 F2 FLT1 MIR133A1 IL2 SERPINE1 CD82 ACE
CD86 IL4 KIR2DL3 PDX1 CCR3 HLA-G GP1BA PTGS2 MIR196A2 CD200R1 ANXA5 NOS3 CFD MUC1 CYP11A1 LEP CD69 IL17A HSPE1 IL18 TLR4 MIR149 CDH3 TLR3 IL10
IDO1 CDH1 MAD2L1 CAT CCR5 CXCR3 UCP2 GNLY PTPRC TBX21 NCAM1 AR IL1B BUB1 MIR184 PGR HLA-DPB1 GATA3 CD200 UCN NLRP7 LIF MIR450A1 GLUL FGL2
TNF IL6 MIR146A IL1A IL33 BRCA1 HLA-C EPHX1 IGF2 EP300 ALAD NCR1 CD72 CD44 TGFB1 FASLG VEGFA MFN2

Gene list: Proteins Involved in Spontaneous Abortion
